# adenoma

Organism: Xenopus tropicalis
Source: Alliance of Genome Resources disease annotations
Evidence codes: IEA electronic annotation

A cell type benign neoplasm that is composed_of epithelial tissue in which tumor cells form glands or glandlike structures.

Associated genes (16):
- fosl1 (FOS-like antigen 1): marker via orthology, IEA based on FOSL1 (Hsa)
- ncam1 (neural cell adhesion molecule 1): marker via orthology, IEA based on NCAM1 (Hsa)
- esr1 (estrogen receptor 1): implicated via orthology, IEA based on ESR1 (Hsa)
- esr2 (estrogen receptor 2): marker via orthology, IEA based on ESR2 (Hsa)
- efemp1 (EGF containing fibulin extracellular matrix protein 1): marker via orthology, IEA based on EFEMP1 (Hsa)
- wnt2 (Wnt family member 2): marker via orthology, IEA based on WNT2 (Hsa)
- wnt4 (Wnt family member 4): marker via orthology, IEA based on WNT4 (Hsa)
- ephx1 (epoxide hydrolase 1, microsomal (xenobiotic)): implicated via orthology, IEA based on EPHX1 (Hsa)
- alx4 (ALX homeobox 4): implicated via orthology, IEA based on ALX4 (Hsa)
- septin9 (septin 9): implicated via orthology, IEA based on SEPTIN9 (Hsa)
- tnc (tenascin C): marker via orthology, IEA based on TNC (Hsa)
- apc (adenomatous polyposis coli): implicated via orthology, IEA based on APC (Hsa)
- tp73 (tumor protein p73): implicated via orthology, IEA based on TP73 (Hsa)
- mafa (v-maf avian musculoaponeurotic fibrosarcoma oncogene homolog A): implicated via orthology, IEA based on MAFA (Hsa)
- LOC105946059 (epoxide hydrolase 1): implicated via orthology, IEA based on EPHX1 (Hsa)
- cdkn2b (cyclin-dependent kinase inhibitor 2B): implicated via orthology, IEA based on Cdkn2b (Rno)

Further genes annotated to more specific terms (107):
a2mb, acvr1b, ada, ada.2, adm, aip, anapc2, apc2, atp7b, avpr1b, axin2, bap1, bcl10, birc7, bmp4, bmpr1a, braf, btc, carm1, ccnd1, ccnd2, cdh23, cdkn1a, cdkn1b, cebpd,
chka, chrna7, csnk1d, csnk1e, cux1, cxcl12, cyp11b1, cyp24a1, daxx, egfr, emx2, ezh2, f5, fmr1, fos, frx1l, fxr1, gpr101, gpx2, gpx3, gstm1, hnf1a, hpgd, htra1, htra4,
ihh, il7r, ins, jun, kdm6a, kit, kras, LOC100490385, LOC100497196, LOC100498019, LOC101730710, mapk8, mcam, men1, mlh1, msh3, mutyh, myc, ncoa2, nf2, npy5r, nthl1, plag1, plcg1, prkaca,
prl, prl.2, prlr, ptch1, ptgis, ptgs2, ptpn11, rac1, raf1, rbp4, rnf43, sdha, selenop1, selenos, sephs3, setd2, slc2a2, slc7a5, smad4, smo, tet2, tgfa, tgfb1, tnfrsf1a, traf7,
ttr, txnrd3, usp8, wnt7b, wt1, XB22062350, xrcc1

Identifier: DOID:657
Synonyms: acinar cell adenoma; acinic cell adenoma; adenomas; basal cell adenoma; Basal Cell Adenomas; Monomorphic Adenoma
Parent terms: is a cell type benign neoplasm; is a Glandular and Epithelial Neoplasms
Child terms with annotated genes: colorectal adenoma (22); hepatocellular adenoma (5); villous adenoma (1); colon adenoma (7); cystadenoma (1); renal adenoma (1); pituitary adenoma (20); gastrointestinal adenoma (2); pleomorphic adenoma (1); bile duct adenoma (1); lung adenoma (1); oxyphilic adenoma (1); adrenal adenoma (2); adenomatoid tumor (1); Islet Cell Adenoma (9); Adenomatous Polyps (12); Mesothelioma (27); Fibroadenoma (2); Pancreatic Adenoma (10)
